# CAMK4 (calcium/calmodulin dependent protein kinase IV)

Organism: Homo sapiens
Source: KEA3, GTEx.coexp library
Content: genes co-expressed with the kinase across GTEx samples

Co-expressed genes (300):
TRIM67, FGF17, TMEM178A, RIT2, FAM131B, GRIA4, CERS5, PPFIA4, PCDHA8, LINC00304, ZIC5, ZIC2, GABRA6, PSD3, MEGF11, PRRT2, ABCG4, KCTD2, FAM241B, GLCE, PCNX2, CACNB4, ZP2, GALNT13, GABRD,
CADM3, PLEKHD1, SPOCK2, ATP2B2, KCNT1, GPR137C, SLC8A2, C20orf204, KCND2, BARHL2, NTM, ELAVL3, TDRKH-AS1, AKAIN1, ADGRL1, ETV1, GRIK2, STXBP1, KLC1, CBLN3, TFAP2E, CDH10, C20orf203, KCTD8, FAM131C,
OIP5-AS1, HPCAL1, AMER3, PLK5, UNCX, RUFY2, HTR5A-AS1, CRTAM, PAX6, HECTD4, FSTL5, OR1F1, STRC, BSN, ACTL6B, RPAP2, NDRG4, GRM1, MICAL2, KLHL3, RNF112, B4GALNT1, PDZD7, TRIM17, PHEX-AS1,
YPEL4, ZNF382, KRTAP5-AS1, ADAM22, PVALEF, RHBDL1, CKMT1B, CLVS1, CROCCP3, PAK5, ZNF702P, ENO2, TRIM46, SYT12, GRIPAP1, ZFYVE28, ADAM11, ARFGEF3, HTR5A, NRXN3, ATP2B3, L1CAM, RAB3IP, PTPN4, RBFOX3,
SH3GL2, ABLIM1, DISP2, SCN2B, CACNA1B, CCNP, CCSAP, ZNF30, DIRAS2, KIAA0087, RTN4R, GALNT9, CALM1, TMEM266, SPOCK1, PRKCZ-AS1, CPLX4, DGCR5, RAB26, TRANK1, FGF3, CHD7, GRIN2C, PRR35, CAMKK2,
CADPS2, PURG, PAXIP1, VSX1, SALL2, LINC02010, DNM3, KCNAB3, BRICD5, TMC2, SLC1A6, MYT1, CPLX2, CACNG2, NPTX1, SAMD14, CDH22, MORN1, SYT4, POLB, TRIM3, ZIC4, IGSF21, SPTBN4, NDRG3,
ATP6V1G2, CCDC177, AP3B2, CNKSR2, ANK3, SNAP91, MDGA1, KCNJ3, EN2, SRGAP3, UBAP1L, IQSEC3, KCNK9, OTX2, MAPK8IP3, SYT2, PCLO, MTCL2, ZNF157, LRRC74BNL, NDST3, SCRT2, CLSTN3, BARHL1, C2CD5,
BEND6, CHN2, NMNAT2, KIAA0513, SHISA8, MTCL1, SCN2A, SPTAN1, LINC01772, LINC02552, STX1B, CLK4, TMEM145, PRKCZ, TMEM120B, GACAT2, CALN1, GRM4, LZTS3, MCF2L, KCNA1, SLC6A7, NRXN2, TLX3, TUBB4A,
PTPRR, PCDHA5, CNTN6, TMEM132E, PPIP5K1, ZBTB18, TRPM3, GAS7, MAST1, NPFFR1, SRRM4, GPR83, IGDCC3, CDH18, NEUROD2, FBXO44, CELSR3, SYNE1, PKIB, RGS11, CRTC1, LCN8, MIR124-1HG, SNAP25, CA10,
SLC12A5, VAX2, NEUROD1, GABRB2, MADD, IGLON5, STARD4-AS1, C14orf132, ALS2, RASGEF1C, STXBP5L, VPS53, MAP3K12, RASGRF1, TIAM1, TRIM9, WSCD2, GPR162, TMEM151B, CBLN1, RIMS1, PCDHA11, LINC02054, PKD1, PPM1H,
XKR7, LINC02693, CLVS2, FGF9, SRRM3, SLC35F3, POLR3F, RAB37, CCDC175, ADD2, ARK2C, MAGEE2, DAB2IP, SYT9, TRIM11, RIPPLY2, KLC2, KCNQ2, KCNK1, PISD, KCNC1, PCDHGC4, UNC80, MMP24, MAB21L1,
FAT2, VWC2, ACAP3, PHYHIP, CACNA1A, GRAMD1B, CARMIL3, SLC35F4, SHF, GRID2, OPCML, GPR158, SYNGR1, NREP, RELN, SEZ6, CNPY1, ZNF521, ZIC1, STRCP1, SKOR1, ARHGEF33, CAMK2B, ZIC3, PPP2R5B
